# level of protein expression variant

Organism: Caenorhabditis elegans
Source: WormBase phenotype annotations
Further genes annotated only to more specific terms: 352

Animals exhibit variations in the measured expression of a protein compared to that observed in control animals.

Genes whose perturbation gives this phenotype (45):
- 21ur-11223 (ncRNA): (allele) WBPaper00039977
- 21ur-13624 (ncRNA): (allele) WBPaper00039977
- 21ur-14235 (ncRNA): (allele) WBPaper00039977
- 21ur-14359 (ncRNA): (allele) WBPaper00039977
- alg-1 (Protein argonaute-1): (RNAi) WBPaper00031224
- alx-1 (Apoptosis-linked gene 2-interacting protein X 1): (RNAi) WBPaper00026869
- arf-1 (ADP-ribosylation factor 1-like 2): (RNAi) WBPaper00031224
- atg-3 (Ubiquitin-like-conjugating enzyme ATG3): (RNAi) WBPaper00031224
- bcl-11 (C2H2-type domain-containing protein): (RNAi) WBPaper00031224
- cdk-12 (Cyclin-dependent kinase 12): (RNAi) WBPaper00031224
- cogc-4 (Conserved oligomeric Golgi complex subunit 4): (RNAi) WBPaper00031224
- daf-2 (Insulin-like receptor subunit beta;Protein kinase domain-containing protein;receptor protein-tyrosine kinase): (allele) WBPaper00046981
- dnc-1 (Dynactin subunit 1;Dynein associated protein domain-containing protein): (RNAi) WBPaper00031224
- dpy-21 (Lysine-specific demethylase 9): (RNAi) WBPaper00031224
- dpy-23 (AP-2 complex subunit mu): (allele) WBPaper00042286
- egl-9 (Hypoxia-inducible factor prolyl hydroxylase): (allele) WBPaper00039977
- eif-6 (Eukaryotic translation initiation factor 6): (RNAi) WBPaper00029397
- gld-1 (Female germline-specific tumor suppressor gld-1): (RNAi) WBPaper00031224
- gpb-2 (Guanine nucleotide-binding protein subunit beta-2): (allele) WBPaper00027200
- hif-1 (Hypoxia-inducible factor 1;PAS domain-containing protein): (allele) WBPaper00039977
- hmgs-1 (Hydroxymethylglutaryl-CoA synthase): (RNAi) WBPaper00031224
- hpr-9 (Cell cycle checkpoint control protein;Cell cycle checkpoint protein hpr-9): (RNAi) WBPaper00005597
- let-526 (ARID domain-containing protein): (RNAi) WBPaper00031224
- lev-11 (Levamisole resistant protein 11;Tropomyosin;Tropomyosin isoforms a/b/d/f;Tropomyosin isoforms c/e): (allele) WB:WBVar00248777
- linc-153 (ncRNA): (RNAi) WBPaper00026869
- mec-7 (Tubulin beta-1 chain): (RNAi) WBPaper00031224
- ncbp-1 (Nuclear cap-binding protein subunit 1): (RNAi) WBPaper00031224
- nekl-2 (Serine/threonine-protein kinase nekl-2): (RNAi) WBPaper00031224
- prp-18 (Pre-mRNA-splicing factor 18): (RNAi) WBPaper00031224
- rbm-25 (PWI domain-containing protein;RRM domain-containing protein): (RNAi) WBPaper00031224
- rbm-39 (RRM domain-containing protein): (RNAi) WBPaper00031224
- sft-4 (Surfeit locus protein 4 homolog): (RNAi) WBPaper00031224
- sop-2 (Polycomb protein sop-2;SAM domain-containing protein): (RNAi) WBPaper00031224
- sqrd-1 (FAD/NAD(P)-binding domain-containing protein;Pyr_redox_2 domain-containing protein;Sulfide:quinone oxidoreductase, mitochondrial): (allele) WBPaper00039977
- swt-4 (Sugar transporter SWEET): (RNAi) WBPaper00005597
- taf-5 (Transcription initiation factor TFIID subunit 5): (RNAi) WBPaper00005725
- tba-4 (Tubulin alpha chain): (RNAi) WBPaper00031224
- tim-1 (Protein timeless homolog): (allele) WBPaper00005919
- tpa-1 (Protein kinase C-like 1): (allele) WBPaper00027200
- ubc-20 (UBC core domain-containing protein): (RNAi) WBPaper00059681
- unc-104 (Kinesin-like protein unc-104): (allele) WBPaper00037623
- xpo-1 (Exportin-1 C-terminal domain-containing protein;Importin N-terminal domain-containing protein): (RNAi) WBPaper00031224
- Y19D2B.1 (Tubulin_C domain-containing protein): (RNAi) WBPaper00031224
- Y51H7C.9 (Serine racemase): (RNAi) WBPaper00031224
- Y53G8AR.9 (C3H1-type domain-containing protein): (RNAi) WBPaper00031224

Identifier: WBPhenotype:0001400
Parent terms: is a protein expression variant
Child terms with annotated genes: protein expression increased (71); protein expression reduced (312)
